Transcription factor: ZNF7 (zinc finger protein 7)
Species: Homo sapiens
Database: ChEA3 tissue library, cervix
Content: genes co-expressed with the factor in samples of this tissue

Co-expressed genes (300):
LTO1, SPRYD4, ERVFRD-1, MTO1, NRDE2, MORN1, CLN5, ZNF445, SFXN2, POLR2J3, ACAP1, TIGD1, C12orf76, HEMK1, TRNT1, AACS, MED17, TOP3A, COG8, CFAP69, RBM15, INTU, BORCS8, WASH5P, SLC27A1,
TMEM212, FGF13, ERVW-1, P2RX5-TAX1BP3, MED9, POLR2J2, CYB5R5, SLC35E3, C2CD3, YAF2, MDM4, TSPAN31, FAM228B, NOPCHAP1, LBHD1, AP4S1, UNC80, ALG11, APOL4, NXNL2, TOGARAM2, ZSCAN25, ZNF431, SLC22A5, ZNF814,
EFHC1, MYO19, RPAP2, TUBB4BP2, KSR1, WDR55, PCF11, RPAIN, CCDC142, MTRFR, SMYD4, METTL22, RP11-139E19.2, CARS1, B4GALNT2, RP11-823P9.3, NFX1, MEGF11, CTD-2522E6.4, STAG3L3, TMEM192, ARFGAP2, SLC25A45, PCDHA4, SARM1,
ENOSF1, POM121L14P, RP11-176H8.1, TYRO3P, HINFP, STAG3L5P, ORC6, THADA, PDE10A, CFLAR, RAD51D, AKR1B15, PSMG4, CCDC122, ZNF471, SZT2, TMEM138, GSTZ1, ZCCHC8, ATG7, GOSR2, SLC6A20, RP11-829H16.5, PHYKPL, PEX26,
ZNF562, SLFNL1, DCAF13P2, KANSL2, RP11-452G18.1, OPHN1, VTI1BP4, AGO3, TRAPPC3L, RMND5B, VMP1, GGCX, RP11-75A9.3, INO80C, TRA2B, RANBP17, RP11-288K12.1, SULT1B1, RRP8, GADL1, RGPD5, SCAND2P, CES3, POLL, ORC4,
ZNF324, TUBG1P, FRK, C20orf144, AVL9, ACOT11, IRGQ, AL356585.1, AL356585.2, TRMT10B, WTIP, AFG2A, RP11-674I16.1, WDR62, C22orf39, RP11-483M24.2, FAM241A, ZNF500, UBE2V2P4, PAAF1, ANGPTL7, HSPA8P3, ZNF557, TMEM182, ARHGAP11B,
AMT, ESYT3, HIF1AN, MIPOL1, TSSK4, RP5-1041C10.3, C15orf40, RP11-63K6.1, PRMT1P1, OGG1, CHP2, TMEM45A, RABL2A, KLRD1, SCAI, RP11-646I6.3, BEST1, VPS53, NSUN4, ZNF774, GOSR1, S100PBP, RTL10, BLOC1S6, GABPB1,
POU5F2, MRNIP, CCT6A3P, CCDC169, RBM28, KIAA1328, A1BG, PPARGC1B, PRDM5, KPNA5, KANSL1, DUSP1, TMEM44, ZC3H11D, FNTA, CASP8, ZNF37BP, RP11-345I18.4, ADAM32, RBPMSLP, SMG1P3, HSPA8P19, RP11-532F6.2, COA1, ABCB9,
TBC1D8B, PSMD10P1, PTCD1, RCC2P4, COQ4, PHLPP2, LRRC41, RP11-2H8.4, MAP3K12, LONRF3, TPST2P1, SMG1P4, SRD5A1, KHDC1, EIF3FP1, SECISBP2, ARID2, SMAD2, TM2D3, HYPK, TTC16, ZNF544, PPP1R10, DPRXP5, RPL27P12,
AL049758.2, C22orf15, OR13K1P, HNRNPMP1, ANKLE2, OR55B1P, VPS13B, FBXL20, STAG3L2, PCSK7, DDX18P1, PNPLA3, KLC1, RP11-1H8.4, INPP5B, CTD-2353N24.1, KCNB1, VN2R10P, CEP43, ZNF224, SCUBE3, FAM86C2P, FAM227A, UBE2V2P3, RPL7L1P3,
CLBA1, LINC02210, ZXDC, NUTM2G, NANOGP1, ACACA, RPTOR, LOXL3, METTL21A, TRIM11, MYLK3, SRSF10, TMPRSS9, HERC2P3, MDN1, TAMM41, RP11-10O17.1, TMC2, ATP10B, LRIG2, RP11-644F5.10, SORBS2, HERC2P9, HSD17B1, HPS4,
WDPCP, KRT18P62, TYW5, CEP68, PSMD9, ZNF789, MTND1P6, STK33, CCDC144A, ASTN2, ST7L, TTC34, CLK3, WHAMMP3, CCDC57, CYCSP2, PANK2, UBR4, DRG2, DDX19A, ZNF780A, ZNF79, CEACAM19, TCTN1, CYSLTR1
